Gene set: sebaceous gland neoplasm
Species: Homo sapiens
Database: Harmonizome dataset DISEASES Text-mining Gene-Disease Association Evidence Scores
Set type: disease
Association: gene-disease associations from automated text-mining of biomedical literature
Measurement: association by text-mining

Genes (26):
MSH2, MLH1, PLIN3, MSH6, PLIN2, WNT10B, PLIN1, CLEC2A, REEP5, PMS1, PMS2, CYLD, TERT, AMACR, PIP, SCN10A, SOX9, MIB1, MLANA, KRT19, PCNA, AR, LTF, CSN1S1, NPS,
BIRC5
